Gene set: TG(20:3(5Z,8Z,11Z)/20:1(11Z)/20:5(5Z,8Z,11Z,14Z,17Z))
Species: Homo sapiens
Database: Harmonizome dataset HMDB Metabolites of Enzymes
Link: http://www.hmdb.ca/metabolites/HMDB51081
Set type: metabolite
Association: protein-metabolite associations by manual literature curation
Measurement: association by literature curation

Genes (34):
- APOA1 (apolipoprotein A1)
- APOA4 (apolipoprotein A4)
- APOA5 (apolipoprotein A5)
- APOB (apolipoprotein B)
- APOC3 (apolipoprotein C3)
- APOE (apolipoprotein E)
- CD36 (CD36 molecule (CD36 blood group))
- CEL (carboxyl ester lipase)
- CES1 (carboxylesterase 1)
- CETP (cholesteryl ester transfer protein)
- CPT1A (carnitine palmitoyltransferase 1A)
- CPT1B (carnitine palmitoyltransferase 1B)
- CPT2 (carnitine palmitoyltransferase 2)
- DGAT1 (diacylglycerol O-acyltransferase 1)
- DGAT2 (diacylglycerol O-acyltransferase 2)
- LIPA (lipase A, lysosomal acid type)
- LIPC (lipase C, hepatic type)
- LIPE (lipase E, hormone sensitive type)
- LIPF (lipase F, gastric type)
- LIPG (lipase G, endothelial type)
- LPL (lipoprotein lipase)
- MGLL (monoglyceride lipase)
- MOGAT1 (monoacylglycerol O-acyltransferase 1)
- MOGAT2 (monoacylglycerol O-acyltransferase 2)
- MOGAT3 (monoacylglycerol O-acyltransferase 3)
- MTTP (microsomal triglyceride transfer protein)
- P4HB (prolyl 4-hydroxylase subunit beta)
- PLB1 (phospholipase B1)
- PNLIP (pancreatic lipase)
- PNLIPRP1 (pancreatic lipase related protein 1)
- PNLIPRP2 (pancreatic lipase related protein 2 (gene/pseudogene))
- PNPLA3 (patatin like domain 3, 1-acylglycerol-3-phosphate O-acyltransferase)
- PNPLA4 (patatin like domain 4, phospholipase and triacylglycerol lipase)
- SLC27A1 (solute carrier family 27 member 1)
